Capaapa
Caenorhabditis elegans, WormBase anatomy annotations

Embryonic cell of pedigree Capaapa.

Identifier: WBbt:0006711
Parent terms: is a body wall muscle cell from C lineage; is a embryonic cell; is a VLL muscle

Genes expressed here (3):
- hcp-3 (Histone H3-like centromeric protein hcp-3): uncertain, WBPaper00005281
- hlh-1 (Myoblast determination protein 1 homolog): WBPaper00001358; WBPaper00002044
- pha-1 (F-box domain-containing protein;FTH domain-containing protein): WBPaper00002047
